Organism: Homo sapiens
Source: miEAA, GO Annotations indirect mature

microRNAs (2):
hsa-miR-18a-5p, hsa-miR-877-5p

microRNA set: xylosyltransferase activity (GO:0042285)
